# Tricuspid Valve Stenosis

Organism: Homo sapiens
Source: DisGeNET, all sources
Class: Disease or Syndrome

Score 0.1 to 0.3 (2):
- CHST3 (carbohydrate sulfotransferase 3)
- ADAMTSL2 (ADAMTS like 2)

Score below 0.1, mostly text-mined (24):
- TYMS (thymidylate synthetase)
- GH1 (growth hormone 1)
- VDR (vitamin D receptor)
- AMELX (amelogenin X-linked)
- C1QBP (complement C1q binding protein)
- CD8A (CD8 subunit alpha)
- CDX2 (caudal type homeobox 2)
- GPT (glutamic--pyruvic transaminase)
- GSK3B (glycogen synthase kinase 3 beta)
- ING2 (inhibitor of growth family member 2)
- PEX13 (peroxisomal biogenesis factor 13)
- SHOX (SHOX homeobox)
- SLC12A3 (solute carrier family 12 member 3)
- SPINT1 (serine peptidase inhibitor, Kunitz type 1)
- ST14 (ST14 transmembrane serine protease matriptase)
- TP53 (tumor protein p53)
- TSC1 (TSC complex subunit 1)
- OGA (O-GlcNAcase)
- RPGRIP1L (RPGRIP1 like)
- TESC (tescalcin)
- CHPT1 (choline phosphotransferase 1)
- GRHL3 (grainyhead like transcription factor 3)
- DHDDS (dehydrodolichyl diphosphate synthase subunit)
- HEXD (hexosaminidase D)

UMLS: C0040963
